GO term: MLL1 complex
Species: Bos taurus
Database: Gene Ontology annotations
Description: A protein complex that can methylate lysine-4 of histone H3. MLL1/MLL is the catalytic methyltransferase subunit, and the complex also contains the core components ASH2L, HCFC1/HCF1 WDR5 and RBBP5.
Identifier: GO:0071339
Parent terms: is a MLL1/2 complex
Aspect: cellular component
Evidence codes: IBA biological aspect of ancestor; IEA electronic annotation; ISS sequence or structural similarity

Genes annotated directly (7):
- BACC1 (BPTF associated chromatin complex component 1): part of, ISS; IBA
- WDR5 (WD repeat domain 5): part of, ISS
- CHD8 (chromodomain helicase DNA binding protein 8): part of, IBA; IEA
- E2F6 (E2F transcription factor 6): part of, ISS
- RUVBL2 (RuvB like AAA ATPase 2): part of, IEA; ISS
- TAF9 (TATA-box binding protein associated factor 9): part of, ISS; IEA
- TAF7 (TATA-box binding protein associated factor 7): part of, IEA; ISS

Genes annotated directly: part of, IEA (16):
- PRPF31 (pre-mRNA processing factor 31)
- PHF20 (PHD finger protein 20)
- RBBP5 (RB binding protein 5, histone lysine methyltransferase complex subunit)
- TAF6 (TATA-box binding protein associated factor 6)
- RNF2 (ring finger protein 2)
- MCRS1 (microspherule protein 1)
- MGA (MAX dimerization protein MGA)
- LAS1L (LAS1 like ribosome biogenesis factor)
- HCFC1 (host cell factor C1)
- RUVBL1 (RuvB like AAA ATPase 1)
- ASH2L (ASH2 like, histone lysine methyltransferase complex subunit)
- TAF4 (TATA-box binding protein associated factor 4)
- INO80C (INO80 complex subunit C)
- KAT8 (lysine acetyltransferase 8)
- KMT2A (lysine methyltransferase 2A)
- DPY30 (dpy-30 histone methyltransferase complex regulatory subunit)
